GO term: DNA ADP-ribosylation
Species: Macaca mulatta
Database: Gene Ontology annotations
Description: The covalent attachment of an ADP-ribosyl group to a residue in double-stranded DNA.
Identifier: GO:0030592
Parent terms: is a DNA modification
Aspect: biological process
Evidence codes: IEA electronic annotation

Genes annotated directly (3):
- PARP1 (poly(ADP-ribose) polymerase 1): involved in, IEA
- PARP2 (poly(ADP-ribose) polymerase 2): involved in, IEA
- PARP3 (poly(ADP-ribose) polymerase family member 3): involved in, IEA
